Pathway: alteplase pharmacodynamics pathway
Species: Homo sapiens
Database: Rat Genome Database Pathway Ontology annotations
Description: The pathway of alteplase-target interaction and of the biochemical or physiological responses to drug. Alteplase is one of several recombinant tissue plasminogen activators. Alteplase is used for treatment of myocardial infarction and ischemic stroke, among others. Genetic variations can cause differences in the response of the organism to the drug.
Identifier: PW:0001637
Parent terms: is a alteplase drug pathway
Evidence codes: EXP inferred from experiment

Genes annotated directly: EXP from SMPDB (20):
F8 FGB FGA GGCX F13B F12 F13A1 PLAT PLG F11 VKORC1 F7 FGG KLKB1 F10 COL1A1 F9 F3 F5 F2
